anandamide 14,15 epoxidase activity
Rattus norvegicus, Gene Ontology annotations

Catalysis of the reaction: N-(5Z,8Z,11Z,14Z-eicosatetraenoyl)-ethanolamine + O2 + reduced [NADPH--hemoprotein reductase] = H+ + H2O + N-(14,15-epoxy-5Z,8Z,11Z-eicosatrienoyl)-ethanolamine + oxidized [NADPH--hemoprotein reductase].

Identifier: GO:0062189
Parent terms: is a anandamide epoxidase activity
Aspect: molecular function
Evidence codes: IEA electronic annotation; ISO sequence orthology; ISS sequence or structural similarity

Genes annotated directly (4):
- Cyp2b3 (cytochrome P450, family 2, subfamily b, polypeptide 3): enables, ISO
- Cyp2d4 (cytochrome P450, family 2, subfamily d, polypeptide 4): enables, ISO
- Cyp3a2 (cytochrome P450, family 3, subfamily a, polypeptide 2): enables, ISO
- Cyp4x1 (cytochrome P450, family 4, subfamily x, polypeptide 1): enables, ISS; IEA; ISO
